# regulation of lipid localization

Organism: Xenopus tropicalis
Source: Gene Ontology annotations
Aspect: biological process
Evidence codes: IEA electronic annotation

Any process that modulates the frequency, rate or extent of lipid localization.

Genes annotated directly (1):
- pparg (peroxisome proliferator activated receptor gamma): acts upstream of or within, IEA

Further genes annotated to more specific terms (15):
lamtor1, zdhhc8, acsl5, LOC101734278, plin2, srebf2, LOC116407817, tmem97, nr1h2, plin3, abca12, ppara, znf554, ppard, msr1

Identifier: GO:1905952
Synonyms: regulation of lipid localisation
Parent terms: is a regulation of localization
Regulates: regulates lipid localization
Child terms with annotated genes: regulation of lipid transport (8); negative regulation of lipid localization (3); positive regulation of lipid localization (10)
